Organism: Homo sapiens
Source: DGIdb

Targets (4):
- NFE2L2 (NFE2 like bZIP transcription factor 2): DTC
- HTT (huntingtin): DTC
- EHMT2 (euchromatic histone lysine methyltransferase 2): DTC
- SMAD3 (SMAD family member 3): DTC

Compound: GNF-PF-2356
